Organism: Macaca mulatta
Source: Gene Ontology annotations
Aspect: biological process
Evidence codes: IEA electronic annotation

Genes annotated directly: involved in, IEA (9):
BMP4, BMPR1A, BMPR2, EDN1, EDNRA, FOLR1, HES1, NOG, TGFB2

GO term: pharyngeal arch artery morphogenesis
The process in which the anatomical structures of a pharyngeal arch artery is generated and organized. The pharyngeal arch arteries are a series of six paired embryological vascular structures, the development of which give rise to several major arteries, such as the stapedial artery, the middle meningeal artery, the internal carotid artery and the pulmonary artery.
Identifier: GO:0061626
Parent terms: is a artery morphogenesis; part of pharyngeal system development
